iModulon: Unc_8 iModulon
Species: Streptococcus pyogenes
Database: iModulonDB, dataset modulome
Category: Uncharacterized
Method: independent component analysis of an RNA expression compendium
Expression variance explained: 3.51%

Member genes:
- rplC (SP5448_00320): 50S ribosomal protein L3 [Translation, ribosomal structure and biogenesis]
- rplD (SP5448_00325): 50S ribosomal protein L4 [Translation, ribosomal structure and biogenesis]
- rplW (SP5448_00330): 50S ribosomal protein L23 [Translation, ribosomal structure and biogenesis]
- rplB (SP5448_00335): 50S ribosomal protein L2 [Translation, ribosomal structure and biogenesis]
- rpsS (SP5448_00340): 30S ribosomal protein S19 [Translation, ribosomal structure and biogenesis]
- rplV (SP5448_00345): 50S ribosomal protein L22 [Translation, ribosomal structure and biogenesis]
- rpsC (SP5448_00350): 30S ribosomal protein S3 [Translation, ribosomal structure and biogenesis]
- rplP (SP5448_00355): 50S ribosomal protein L16 [Translation, ribosomal structure and biogenesis]
- rpmC (SP5448_00360): 50S ribosomal protein L29 [Translation, ribosomal structure and biogenesis]
- rpsQ (SP5448_00365): 30S ribosomal protein S17 [Translation, ribosomal structure and biogenesis]
- rplN (SP5448_00370): 50S ribosomal protein L14 [Translation, ribosomal structure and biogenesis]
- rplX (SP5448_00375): 50S ribosomal protein L24 [Translation, ribosomal structure and biogenesis]
- rplE (SP5448_00380): 50S ribosomal protein L5 [Translation, ribosomal structure and biogenesis]
- rpsN_1 (SP5448_00385): 30S ribosomal protein S14 [Translation, ribosomal structure and biogenesis]
- rpsH (SP5448_00390): 30S ribosomal protein S8 [Translation, ribosomal structure and biogenesis]
- rplF (SP5448_00395): 50S ribosomal protein L6 [Translation, ribosomal structure and biogenesis]
- rplR (SP5448_00400): 50S ribosomal protein L18 [Translation, ribosomal structure and biogenesis]
- rpsE (SP5448_00405): 30S ribosomal protein S5 [Translation, ribosomal structure and biogenesis]
- rpmD (SP5448_00410): 50S ribosomal protein L30 [Translation, ribosomal structure and biogenesis]
- rplO (SP5448_00415): 50S ribosomal protein L15 [Translation, ribosomal structure and biogenesis]
- secY (SP5448_00420): preprotein translocase subunit SecY [Intracellular trafficking, secretion, and vesicular transport]
- SP5448_03760: hypothetical protein [Function unknown]
